Organism: Caenorhabditis elegans
Source: WormEnrichr library GO Biological Process AutoRIF Predicted zscore
Set type: genes predicted for the term from their co-expression with genes already linked to it

Genes (200):
kal-1, C17G1.5, dsl-3, rabr-1, F12A10.8, let-607, srt-63, set-33, Y54G11A.9, F59B2.8, ekl-4, C05D9.7, madf-2, Y105E8B.7, C18D4.6, W04A8.4, F54E7.9, T28F4.1, his-72, pigx-1, ina-1, C08F1.10, cec-1, hil-3, efhd-1,
hmp-1, F52H2.1, F09C8.2, T07A9.12, F48E3.2, Y48G1C.12, lin-40, R11G1.7, rnf-121, mnp-1, F48E3.6, Y119C1B.10, let-381, Y49A10A.2, cey-1, Y69H2.1, Y50E8A.5, R08B4.3, T23F11.4, C29E4.11, F27D9.4, dnc-4, mls-2, C06A5.3, nra-3,
K01A2.4, ceh-53, fbxb-101, F32D1.3, slc-25A32, lsy-22, ceh-58, cutl-2, pax-1, R04E5.9, C56E6.2, F52G3.1, hmg-1.1, ces-2, C05E11.3, tcl-2, cpg-24, F58H1.5, let-19, Y65A5A.1, somi-1, Y17G7B.3, W06A7.4, C40A11.4, C05C8.5,
arx-3, fkb-1, lin-26, F57A8.1, gldi-4, K08E5.5, Y39A1A.3, jamp-1, hlh-14, nuaf-6, EEED8.2, Y73B6BL.12, nhr-236, fkb-7, cdc-14, rgs-5, arx-6, pro-1, F33E2.5, mks-6, lhpp-1, C55A6.10, F35D2.3, C17H11.6, dhcr-7,
fbxb-77, spig-12, F28B4.4, C33D9.6, C42D4.18, K09F5.4, C16H3.3, nhr-152, fbxc-40, T02E9.5, irx-1, T22B7.4, prkl-1, R10E11.6, ZK930.6, ceh-86, cki-1, Y43F8C.7, hmg-1.2, ceh-27, epc-1, F20C5.6, pros-1, W04H10.5, pab-2,
skr-21, tbx-2, F13C5.2, scpl-3, F57B10.8, sox-2, ugt-50, dsh-1, ZK1236.5, xnp-1, pdcd-2, Y17G9B.2, M03D4.4, ceh-34, pqn-21, Y47D3A.20, ceh-13, ceh-20, ham-2, pha-4, C40A11.2, sto-1, chd-1, B0286.1, mec-6,
mig-22, igcm-4, mbk-2, Y54E10A.10, T12G3.4, F21A9.2, F43G6.4, EEED8.15, C08F1.11, emb-30, unc-62, R148.5, cank-26, F57B9.1, ceh-16, T07A9.15, vab-23, bath-9, nfyb-1, bath-38, ain-1, lgl-1, F57G12.1, nova-1, flcn-1,
let-60, zig-10, ZK512.1, K04B12.2, T03F1.6, bre-5, flh-2, fbxc-51, baz-2, ZK484.3, C40A11.6, ergi-1, W02B3.3, trpp-4, Y37E11B.1, cst-1, M01B2.10, mig-13, elt-6, C16B8.4, Y54E10BL.3, M01E11.1, Y73F8A.26, cutl-16, bbs-4

Gene set: N-terminal peptidyl-methionine acetylation (GO:0017196)
